PLAGL1 (PLAG1 like zinc finger 1)
Homo sapiens, ChEA3 tissue library, ovary

Content: genes co-expressed with the factor in samples of this tissue

Co-expressed genes (300):
AC011530.4, KRT17P1, POM121L6P, ZBTB9, ADAM20P1, RP11-12A20.6, UBE2V1P1, RPL23AP35, METTL3, DLEU7, FAM197Y7, USP9YP3, STAG3L3, FUZ, ANKRD19P, RP11-1H15.1, C14orf132, RP11-752P2.1, RP11-810F22.1, HMGXB4, TRBV16, CDC42BPG, MAPKBP1, UBE2L2, CPEB4,
GTF2IP13, AC093166.3, RP11-108M12.2, RP11-260A9.1, IFT43, MTND6P32, TRBV24-1, RP11-707O23.5, AJ239321.3, RP11-109M19.4, BGLAP, RAC1P5, MTND3P12, HIGD1AP9, ALG1L12P, OR7E13P, RP11-157K17.5, FAM218A, MYBPC2, RP11-525E9.1, RP11-588L15.1, RP11-478C6.2, CTC-512J12.7, AC133965.1, LTBP2,
ATP5F1AP4, KLHL32, AC003002.4, ADAM33, LYPLA2P3, RASA3, ZNF454, IGKV1OR9-2, SRMP2, AC008155.1, TRAV24, MTMR12, CSNK1E, CYREN, ANKRD17, AP000889.1, RP11-301M17.1, RP11-288H12.3, MECP2, ICAM2, AZU1, USP21, PIN4P1, AC019185.2, RP11-39E3.5,
TRBV15, IRF4, NAGK, RHEBP1, LENG1, ZNF833P, KCTD7, ADAMTS14, ZNF589, RP11-758M4.3, OR7A19P, PXMP4, OR52E4, H3P26, CHRM4, C3orf49, VEGFA, KIF28P, CTD-2555K7.3, SPIDR, CYP4F62P, YRDCP2, COL5A3, KDM6B, OR6B3,
KLF2P4, KDM2A, RP11-397P13.6, RP4-785G19.2, RP11-346E8.1, GCNT7, ZNF799, POLR2A, ZFP41, KRT8P50, RP3-511B24.5, TRBV5-7, ADAM12, RP11-290O12.1, PLXDC1, RP11-259P15.4, TANGO2, DYNC1I2P1, PPM1AP1, USP41P, WASH4P, HOATZ, LYAR, SLC52A1, CLDN20,
SLC9A7P1, ENTREP2, ZNF670, PDP2, CIRSR, XXBAC-B562F10.11, EIF4BP7, GTF2H4, PLIN2, HSPBAP1, MYF6, GBGT1, E2F3P2, MPPED2, RP11-419C19.1, TRAPPC9, AC109486.1, ATP7B, PLD2, KRT8P46, PPTC7, APELA, IQSEC1, IL2RA, APOD,
RBM5, TDRD12, SFXN2, HLA-F, PABPC1L2A, CLK2, CTD-2410N18.5, UBE2CP1, RFTN1P1, SPDYE21, TRIM26BP, RP11-665C16.9, GNAZ, RPL26P30, ARMH4, AC006262.11, RP11-468H14.1, RP11-989E6.1, RP11-1236K1.8, DND1, RP11-341D18.6, AL360294.1, MTERF4, VPS26AP1, PRSS27,
THRA, SEPTIN3, RTL5, RP11-228M15.1, PROX2, RHOQP2, OR7E128P, FBXL8, FFAR1, RP11-498E11.2, BTNL9, MARK3, C22orf39, ZNF541, NUCLEOLINP1, LRRC15, MUC21, URAHP, WFDC8, PRR27, RP11-298A10.1, CSPG4P13, ANGPTL2, CSTF1, RP11-397G5.2,
PVRIG, RP11-490G8.1, ARGFXP2, SLC25A41, RP11-322E11.1, RP11-709A23.2, DPRXP4, SLC36A1, HSPB1, SANBR, RP11-548K23.11, PVRIG2P, UGT8, ARHGAP42P1, P4HA3, RPL7P1, SRD5A3, RP11-548K12.1, RP11-413E6.2, GAPDHP21, PCDHGA8, FRG1CP, RGL4, CROCCP3, KBTBD11-OT1,
NUTM2A, RP11-466F5.6, LL22NC03-30E12.11, TGIF2LY, GPANK1, SAMD3, RP3-425P12.4, ARHGAP25, IL17RA, TLK2P1, BTBD9, RPS10P2, WASH5P, COL16A1, TMC7, NPAS1, ARHGEF34P, SAP130, COPRS, NSUN2, NFAT5, MARCHF3, CD5, RP1-99E18.2, RP1-102G20.2,
RP5-966M1.7, CIMAP1A, PPM1F, HOMER2P2, OR7E109P, GUSB, PCDH1, DCAF5, MYH16, MX2, OR11G2, NBL1, PDX1, TP63, FAM193A, ATP10A, PCNAP3, GBP6, SYTL1, KCNIP3, POM121L3P, ADAMTS2, RAB17, ITGA2B, TSPAN17,
NEB, TMEM81, KRTAP5-3, ZNF365, RP11-712B9.6, TUBBP2, NRP1, FRRS1L, RPL7AP23, C2CD3, CTD-2301A4.3, DGKB, TAS2R46, DUS2, IL10RA, CTD-2583A14.10, FAR2P3, NCKAP1L, RP11-54D18.4, PPP5D1P, NDUFB4, SLC67A1-AS, FMO5, MARCHF2, HSD3BP5
